GO term: miRNA-mediated post-transcriptional gene silencing
Species: Rattus norvegicus
Database: Gene Ontology annotations
Description: A post-transcriptional gene silencing pathway in which regulatory microRNAs (miRNAs) elicit silencing of specific target genes. miRNAs are endogenous 21-24 nucleotide small RNAs processed from stem-loop RNA precursors (pre-miRNAs). Once incorporated into a RNA-induced silencing complex (RISC), miRNAs can downregulate protein production by either of two posttranscriptional mechanisms: endonucleolytic cleavage of the RNA (often mRNA) or mRNA translational repression, usually accompanied by poly-A tail shortening and subsequent degradation of the mRNA. miRNAs are present in all the animals and in plants, whereas siRNAs are present in lower animals and in plants.
Identifier: GO:0035195
Synonyms: gene silencing by microRNA; gene silencing by miRNA; microRNA-mediated gene silencing
Parent terms: is a regulatory ncRNA-mediated post-transcriptional gene silencing
Child terms with annotated genes: miRNA-mediated gene silencing by inhibition of translation (113); miRNA-mediated gene silencing by mRNA destabilization (97); pre-miRNA export from nucleus (1)
Aspect: biological process
Evidence codes: IBA biological aspect of ancestor; IDA direct assay; IEA electronic annotation; IGI genetic interaction; IMP mutant phenotype; ISO sequence orthology; ISS sequence or structural similarity

Genes annotated directly (69):
- Mir101a (microRNA 101a): involved in, IMP (has input App; occurs in hippocampal neuron; has input Ptgs2) PMID:20395292; IDA (part of cellular response to hypoxia; occurs in fibroblast of cardiac tissue; has input Tgfbr1; happens during transforming growth factor beta receptor signaling pathway; negatively regulates fibroblast apoptotic process) PMID:26055514; IEA; ISO
- Tnrc6c (trinucleotide repeat containing adaptor 6C): involved in, IBA; IEA; ISO
- Mir17 (microRNA 17): acts upstream of or within, ISO | involved in, IDA (has input Stat3; occurs in ventricular cardiac muscle cell; occurs in neonate stage) PMID:25200830; IDA (has input Apaf1) PMID:26265044; IEA; ISO
- Mir200a (microRNA 200a): involved in, IDA (has input UniProtKB:A0A182DWI7; occurs in neuron; positively regulates neuron apoptotic process) PMID:29358553; IEA; ISO
- Mir106b (microRNA 106b): involved in, IDA (has input Cdkn1a; occurs in cardiac muscle cell) PMID:22613985; IEA; ISO
- Mir19a (microRNA 19a): involved in, IDA (has input UniProtKB:G3V6Z4; occurs in cardiac muscle cell; occurs in neonate stage) PMID:24117217; IDA (occurs in cardiac muscle cell; occurs in neonate stage; has input Trim63) PMID:24117217; IEA; ISO
- Mir301a (microRNA 301a): acts upstream of or within, ISO | involved in, ISO
- Mir133a1 (microRNA 133a-1): acts upstream of or within, ISO | involved in, IDA (has input Col1a1) PMID:21769867; IDA (has input UniProtKB:F1LQR8; occurs in regular ventricular cardiac myocyte) PMID:23166348; IDA (has input Casp9) PMID:24190542; IDA (has input Casp9; occurs in cardiac muscle cell; part of negative regulation of cardiac muscle cell apoptotic process) PMID:25066695; 2 more
- Mir322 (microRNA 322): involved in, IDA (has input Ccnd1; occurs in aortic smooth muscle cell) PMID:23447642; IEA; ISO
- Mir29c (microRNA 29c): involved in, IDA (has input UniProtKB:F1M9Z9; occurs in nephron tubule epithelial cell; part of cellular response to transforming growth factor beta stimulus; has input Adam19; occurs in nephron tubule epithelial cell) PMID:24103556; IEA
- Mir204 (microRNA 204): involved in, IDA (has input Jarid2; occurs in fetal cardiomyocyte; positively regulates cardiac muscle cell proliferation) PMID:26298346; ISO
- Mir214 (microRNA 214): acts upstream of or within, ISO | involved in, IDA (occurs in cardiac muscle cell; has input UniProtKB:A0A140TAA7) PMID:25656649; IDA (occurs in ventricular cardiac muscle cell; occurs in neonate stage; has input Ing4) PMID:27288437; IEA; ISO
- Mir149 (microRNA 149): involved in, IDA (has input Il6; has input Il1b; has input UniProtKB:A0A0G2K003) PMID:28627609; IEA
- Mir128-1 (microRNA 128-1): involved in, IDA (has input Bag2; occurs in neuron) PMID:19228967; ISO
- Mir20a (microRNA 20a): involved in, IDA (has input E2f2; occurs in ventricular cardiac muscle cell; occurs in heart left ventricle; occurs in neonate stage) PMID:22182733; IDA (has input E2f1; occurs in ventricular cardiac muscle cell; occurs in heart left ventricle; occurs in neonate stage) PMID:22182733; IMP (has input Egln3; occurs in ventricular cardiac muscle cell; occurs in heart left ventricle; occurs in neonate stage; part of cellular response to hypoxia) PMID:22182733; IEA; 1 more
- Mir495 (microRNA 495): involved in, IDA (has input Sfrp2; occurs in ventricular cardiac muscle cell; has input Nr3c1; occurs in ventricular cardiac muscle cell; has input Ppp1cb) PMID:26240138; IDA (has input Cited2; positively regulates cardiac muscle cell proliferation) PMID:26240138
- Mir29c-2 (microRNA mir-29c-2): involved in, IDA (has input UniProtKB:F1M9Z9; occurs in nephron tubule epithelial cell; part of cellular response to transforming growth factor beta stimulus; has input Adam19; occurs in nephron tubule epithelial cell) PMID:24103556; IEA
- Mir19b2 (microRNA 19b-2): involved in, IDA (has input Thbs1; occurs in cardiac muscle cell; occurs in neonate stage) PMID:21501375; IDA (has input Ccn2; occurs in cardiac muscle cell; occurs in neonate stage) PMID:21501375; IDA (occurs in cardiac muscle cell; occurs in neonate stage; has input UniProtKB:G3V6Z4) PMID:24117217; IDA (occurs in cardiac muscle cell; occurs in neonate stage; has input Trim63) PMID:24117217; 4 more
- Mir143 (microRNA 143): involved in, IDA (has input Osbpl5; occurs in cardiac muscle cell) PMID:23812417; IEA; ISO
- Mir27b (microRNA 27b): involved in, IDA (has input Pparg; occurs in lung; part of negative regulation of peroxisome proliferator activated receptor signaling pathway) PMID:25795136; IDA (has input Pparg; occurs in smooth muscle cell of the pulmonary artery) PMID:28484848; ISO
- Mir1a-1 (microRNA 1a-1): acts upstream of or within, ISO | involved in, IDA (has input Cdk9; occurs in cardiac muscle cell; has input Fn1; occurs in cardiac muscle cell) PMID:17234972; IDA (has input Mef2a) PMID:19188439; IDA (has input Slc8a1; occurs in cardiac muscle cell) PMID:22362515; IEA; 1 more
- Ajuba (ajuba LIM protein): acts upstream of or within, ISO
- Mir26a1 (microRNA 26a-1): acts upstream of or within, ISO | involved in, IDA (has input Kcnj2; causally upstream of regulation of atrial cardiac muscle cell membrane depolarization; causally upstream of negative regulation of potassium ion import across plasma membrane) PMID:23543060; IEA; ISO
- Mir132 (microRNA 132): involved in, IDA (has input UniProtKB:D3ZYK8; occurs in neuron) PMID:26319558; IEA; ISO
- Mir155 (microRNA 155): acts upstream of or within, ISO | involved in, IMP (occurs in cardiac muscle cell; has input Jarid2; occurs in neonate stage; positively regulates cardiac muscle hypertrophy) PMID:24657879; IEA; ISO
- Eif6 (eukaryotic translation initiation factor 6): involved in, ISS; ISO
- Mir19b1 (microRNA 19b-1): involved in, IDA (has input Thbs1; occurs in cardiac muscle cell; occurs in neonate stage) PMID:21501375; IDA (has input Ccn2; occurs in cardiac muscle cell; occurs in neonate stage) PMID:21501375; IDA (occurs in cardiac muscle cell; occurs in neonate stage; has input UniProtKB:G3V6Z4) PMID:24117217; IDA (occurs in cardiac muscle cell; occurs in neonate stage; has input Trim63) PMID:24117217; 4 more
- Mir15b (microRNA 15b): involved in, IDA (has input Arl2; part of cellular response to hypoxia) PMID:22052914; IGI with RNAcentral:URS00004BCD9C_10116, RNAcentral:URS00005B3525_10116 (has input Arl2; part of cellular response to hypoxia; has input Bcl2; part of cellular response to hypoxia) PMID:22052914; IMP (has input Smad7; occurs in cardiac muscle cell; has input Smad3; occurs in cardiac muscle cell; has input Mapk14) PMID:25103110; IEA; 1 more
- Mir410 (microRNA 410): involved in, IDA (has input Sfrp2; occurs in ventricular cardiac muscle cell; has input Nr3c1; occurs in ventricular cardiac muscle cell; has input Ppp1cb) PMID:26240138; IDA (has input Cited2; positively regulates cardiac muscle cell proliferation) PMID:26240138; IEA; ISO
- Mir1 (microRNA 1): acts upstream of or within, ISO | involved in, IDA (has input Bcl2; occurs in cardiac muscle cell) PMID:19506341; IMP (has input Gadd45b) PMID:26692938; IEA; ISO
- Mir181c (microRNA 181c): involved in, IDA (has input UniProtKB:A0A0G2K003; occurs in colon) PMID:31172560; IEA; ISO
- Tnrc6b (trinucleotide repeat containing adaptor 6B): involved in, IBA
- Mir322-2 (microRNA mir-322-2): involved in, IDA (has input Ccnd1; occurs in aortic smooth muscle cell) PMID:23447642; IEA; ISO
- Mir34a (microRNA 34a): acts upstream of or within, ISO | involved in, IDA (occurs in spinal cord; has input Notch1; occurs in spinal cord; has input Csf1r; occurs in spinal cord) PMID:27780189; IEA; ISO
- Mir128-2 (microRNA 128-2): involved in, IDA (has input Bag2; occurs in neuron) PMID:19228967; ISO
- Fmr1 (fragile X messenger ribonucleoprotein 1): acts upstream of or within positive effect, ISS; ISO
- Mir221 (microRNA 221): involved in, IDA (has input Cdkn1b; regulates vascular associated smooth muscle cell proliferation) PMID:19150885; IDA (has input Cers2; positively regulates axon regeneration; occurs in Schwann cell) PMID:22393241; ISO
- Mir16-2 (microRNA 16-2): involved in, IGI with RNAcentral:URS00004AD914_10116, RNAcentral:URS00005B3525_10116 (has input Arl2; part of cellular response to hypoxia; has input Bcl2; part of cellular response to hypoxia) PMID:22052914; IEA; ISO
- Mir29a (microRNA 29a): involved in, IDA (has input Eln) PMID:21305018; IDA (has input Pdgfrb) PMID:23825366; IDA (has input UniProtKB:F1M9Z9; occurs in nephron tubule epithelial cell; part of cellular response to transforming growth factor beta stimulus; has input Adam19; occurs in nephron tubule epithelial cell) PMID:24103556; IDA (has input Tnfrsf1a) PMID:27239114; 2 more
- Mir377 (microRNA 377): involved in, IDA (has input UniProtKB:G8JLS5; occurs in mesenchymal stem cell) PMID:25251394; IEA
- Wtip (WT1 interacting protein): acts upstream of or within, ISO
- Mir29b2 (microRNA 29b-2): involved in, IDA (has input Col1a1) PMID:21769867; IDA (has input UniProtKB:F1M9Z9; occurs in nephron tubule epithelial cell; part of cellular response to transforming growth factor beta stimulus; has input Adam19; occurs in nephron tubule epithelial cell) PMID:24103556; IDA (has input Igf1; occurs in microvascular endothelial cell; occurs in myocardium) PMID:28315330; IEA; 1 more
- Mir222 (microRNA 222): involved in, IDA (has input Cdkn1b; regulates vascular associated smooth muscle cell proliferation) PMID:19150885; IDA (has input Cers2; positively regulates axon regeneration; occurs in Schwann cell) PMID:22393241; ISO
- Mir145 (microRNA 145): involved in, IDA (has input UniProtKB:F1LMP9; part of cellular response to transforming growth factor beta stimulus) PMID:21762377; IDA (has input Bnip3) PMID:23028672; IDA (has input Gata6; part of negative regulation of cardiac muscle hypertrophy) PMID:23624080; IEA; 1 more
- Mir140 (microRNA 140): involved in, IDA (has input Lamc1) PMID:24530397; IEA; ISO
- Mir138-1 (microRNA 138-1): involved in, IDA (has input UniProtKB:D4A648; occurs in smooth muscle cell of the pulmonary artery) PMID:23485012; IEA; ISO
- Mir339 (microRNA 339): involved in, IDA (has input Frs2; negatively regulates vascular associated smooth muscle cell proliferation) PMID:28947594; IEA; ISO
- Mir26b (microRNA 26b): acts upstream of or within, ISO | involved in, IDA (has input UniProtKB:R9PXV5; occurs in cerebral cortex neuron) PMID:24027266; IEA; ISO
- Mir126b (microRNA 126b): involved in, IDA (has input Irs1) PMID:24749062; IDA (has input Pik3r2; occurs in adult endothelial progenitor cell; positively regulates cell migration involved in sprouting angiogenesis) PMID:25652288; IDA (has input Spred1; occurs in spinal cord; has input Pik3r2; occurs in spinal cord; has input Vcam1) PMID:25724143
- Mir138-2 (microRNA 138-2): involved in, IDA (has input UniProtKB:D4A648; occurs in smooth muscle cell of the pulmonary artery) PMID:23485012; IEA; ISO
- Mir18a (microRNA 18a): involved in, IDA (has input Thbs1; occurs in cardiac muscle cell; occurs in neonate stage) PMID:21501375; IDA (has input Ccn2; occurs in cardiac muscle cell; occurs in neonate stage) PMID:21501375; IDA (has input Sdc4; occurs in thoracic aorta; has input Sdc4; occurs in blood vessel smooth muscle) PMID:25089138; IEA; 1 more
- Mir27a (microRNA 27a): involved in, IDA (has input Pparg; occurs in mesenchymal stem cell of the bone marrow) PMID:27910957; IDA (has input Pparg; occurs in smooth muscle cell of the pulmonary artery) PMID:28484848; ISO
- Limd1 (LIM domain containing 1): acts upstream of or within, ISO
- Mir199a2 (microRNA 199a-2): involved in, IMP (occurs in cardiac myoblast; occurs in neonate stage; has input Ppargc1a) PMID:26976621; IDA (has input Smad3; occurs in lung) PMID:27038547; IDA (occurs in ventricular cardiac muscle cell; occurs in neonate stage; has input UniProtKB:G3V620) PMID:27288437; IEA; 1 more
- Mir210 (microRNA 210): involved in, IDA (has input UniProtKB:G3V8Q9; occurs in cardiac muscle cell; positively regulates cardiac muscle cell proliferation) PMID:28948298; IEA; ISO
- Mir21 (microRNA 21): acts upstream of or within, ISO | involved in, IDA (has input Pten; occurs in vascular associated smooth muscle cell) PMID:17478730; IDA (has input Pdcd4; occurs in vascular associated smooth muscle cell) PMID:19158092; IDA (has input Pdcd4; part of hydrogen peroxide-mediated programmed cell death; occurs in cardiac muscle cell; occurs in cardiac ventricle) PMID:19336275; IMP (has input Pdcd4; occurs in cardiac muscle cell; occurs in cardiac ventricle) PMID:20219857; 7 more
- Mir150 (microRNA 150): involved in, IDA (has input Myb) PMID:24438945; IEA; ISO
- Mir30d (microRNA 30d): involved in, IMP (has input Kcnj3; causally upstream of negative regulation of potassium ion import across plasma membrane; causally upstream of regulation of membrane repolarization; occurs in regular atrial cardiac myocyte) PMID:27180889; IEA; ISO
- Tnrc6a (trinucleotide repeat containing adaptor 6A): involved in, IBA; IEA; ISO
- Mir223 (microRNA 223): acts upstream of or within, ISO | involved in, ISO
- Mir193 (microRNA 193): involved in, IDA (has input Igf2; occurs in microvascular endothelial cell; occurs in myocardium) PMID:28735866; IEA
- Mir182 (microRNA 182): acts upstream of or within, ISO | involved in, ISO
- Mir106a (microRNA 106a): acts upstream of or within, ISO | involved in, IDA (has input Stat3; occurs in ventricular cardiac muscle cell; occurs in neonate stage) PMID:25200830; IDA (has input Apaf1) PMID:26265044; IEA; ISO
- Mir29b1 (microRNA 29b-1): involved in, IDA (has input Col1a1) PMID:21769867; IDA (has input UniProtKB:F1M9Z9; occurs in nephron tubule epithelial cell; part of cellular response to transforming growth factor beta stimulus; has input Adam19; occurs in nephron tubule epithelial cell) PMID:24103556; IDA (has input Igf1; occurs in microvascular endothelial cell; occurs in myocardium) PMID:28315330; IEA; 1 more
- Mir30e (microRNA 30e): involved in, IDA (has input Gnai2; occurs in cardiac myoblast; has input Bnip3l; occurs in cardiac myoblast; has input Adrb1) PMID:25950484; IEA; ISO
- Mir31 (microRNA 31): involved in, IDA (has input Isl1; occurs in epicardium; negatively regulates epithelial to mesenchymal transition) PMID:23270756; IEA; ISO
- Mir195 (microRNA 195): involved in, IGI with RNAcentral:URS00004AD914_10116, RNAcentral:URS00004BCD9C_10116 (has input Arl2; part of cellular response to hypoxia; has input Bcl2; part of cellular response to hypoxia) PMID:22052914; IEA; ISO
- Mir208a (microRNA 208a): involved in, IDA (has input Cdkn1a; part of cellular response to insulin stimulus; occurs in aorta; occurs in vascular associated smooth muscle cell) PMID:21720271; IMP (has input Dynlt1; occurs in heart; has input Vcpip1; occurs in heart; has input Tmbim6) PMID:21900086; IEA; ISO
- Mir29b-3 (microRNA mir-29b-3): involved in, IDA (has input Col1a1) PMID:21769867; IDA (has input UniProtKB:F1M9Z9; occurs in nephron tubule epithelial cell; part of cellular response to transforming growth factor beta stimulus; has input Adam19; occurs in nephron tubule epithelial cell) PMID:24103556; IDA (has input Igf1; occurs in microvascular endothelial cell; occurs in myocardium) PMID:28315330; IEA; 1 more

Genes annotated directly: involved in, IEA; ISO (115):
Cnot1, Dhx9, Mir101-2, Mir103a1, Mir103a2, Mir105, Mir10b, Mir1224, Mir125b1, Mir125b2, Mir127, Mir129-1, Mir129-2, Mir130a, Mir130b, Mir133b, Mir134, Mir135a2, Mir135b, Mir136, Mir141, Mir142, Mir144, Mir146b, Mir148a,
Mir148b, Mir152, Mir154, Mir181a-1, Mir181a2, Mir181b1, Mir181b2, Mir181d, Mir185, Mir186, Mir187, Mir188, Mir191, Mir192, Mir193b, Mir194-1, Mir194-2, Mir200c, Mir206, Mir208b, Mir20b, Mir212, Mir217, Mir218-1, Mir218-2,
Mir219-2, Mir219a1, Mir224, Mir24-1, Mir24-2, Mir25, Mir28, Mir295-1, Mir295-2, Mir296, Mir298, Mir30b, Mir30c1, Mir30c2, Mir32, Mir320a, Mir323, Mir326, Mir328, Mir33, Mir331, Mir342, Mir34b, Mir34c, Mir361,
Mir363, Mir374b, Mir383, Mir409, Mir423, Mir425, Mir429, Mir448, Mir449a, Mir451a, Mir455, Mir487b, Mir488, Mir490, Mir497, Mir499a, Mir503, Mir503-2, Mir504, Mir582, Mir665, Mir675, Mir708, Mir711, Mir875,
Mir876, Mir9-1, Mir9-2, Mir9-3, Mir92a1, Mir92a2, Mir93, Mir98, Mir99a, Mir99b, Mirlet7f-1os, Mirlet7f2, Mirlet7g, Mirlet7i, Mov10

Genes annotated directly: involved in, IEA (133):
AABR07015531.1, AABR07042302.1, Carmn, ENSRNOG00000063355, ENSRNOG00000063769, ENSRNOG00000066772, ENSRNOG00000067105, ENSRNOG00000067595, ENSRNOG00000067969, H19, LOC103690870, LOC106182250, LOC130062807, Mir122, Mir1249, Mir1251, Mir1306, Mir133a-2, Mir147, Mir151, Mir151b, Mir155hg, Mir15a, Mir184, Mir190a,
Mir190a-2, Mir190b, Mir1912, Mir196b, Mir196b-2, Mir1b, Mir203-1, Mir207, Mir215, Mir216a, Mir216b, Mir23b, Mir26a-2, Mir290, Mir291a, Mir291b, Mir292, Mir294, Mir2985, Mir299a, Mir299b, Mir300, Mir3120, Mir327, Mir330,
Mir335, Mir337, Mir338, Mir340, Mir340-2, Mir344-1, Mir344a-2, Mir344b-1, Mir344b-2, Mir344b-3, Mir344g, Mir344i, Mir345, Mir346, Mir350, Mir350-2, Mir351, Mir351-2, Mir3546, Mir3548, Mir3554, Mir3555, Mir3597-1, Mir3597-2, Mir3597-3,
Mir369, Mir370, Mir375, Mir378, Mir382, Mir384, Mir412, Mir431, Mir433, Mir434, Mir434-2, Mir449c, Mir450a1, Mir450b-1, Mir450b-2, Mir463, Mir471, Mir484, Mir486, Mir496, Mir500, Mir501, Mir505, Mir511, Mir539,
Mir540, Mir541, Mir542, Mir542-2, Mir542-3, Mir544, Mir551b, Mir592, Mir615, Mir628, Mir632, Mir652, Mir653, Mir668, Mir671, Mir672, Mir673, Mir674, Mir676, Mir7578, Mir760, Mir761, Mir764, Mir770, Mir7b,
Mir802, Mir872, Mir877, Mir879, Mir883, Mir9-2hg, Mirlet7d, Mirlet7e

Genes annotated directly: acts upstream of or within, ISO | involved in, IEA (10):
- Mir874 (microRNA 874)
- Mir203 (microRNA 203)
- Mir489 (microRNA 489)
- Mir124-2 (microRNA 124-2)
- Mir324 (microRNA 324)
- Mir124-3 (microRNA 124-3)
- Mir124-1 (microRNA 124-1)
- Mir7-2 (microRNA 7-2)
- Mir7-1 (microRNA 7-1)
- Mir100 (microRNA 100)

Genes annotated directly: acts upstream of or within, ISO | involved in, IEA; ISO (21):
- Mir107 (microRNA 107)
- Mir10a (microRNA 10a)
- Mir125a (microRNA 125a)
- Mir137 (microRNA 137)
- Mir146a (microRNA 146a)
- Mir183 (microRNA 183)
- Mir196a1 (microRNA 196a-1)
- Mir196a2 (microRNA 196a-2)
- Mir200b (microRNA 200b)
- Mir205 (microRNA 205)
- Mir23a (microRNA 23a)
- Mir30a (microRNA 30a)
- Mir3582 (microRNA 3582)
- Mir494 (microRNA 494)
- Mir873 (microRNA 873)
- Mir96 (microRNA 96)
- Mirlet7a-2 (microRNA let-7a-2)
- Mirlet7a1 (microRNA let-7a-1)
- Mirlet7b (microRNA let-7b)
- Mirlet7c-1 (microRNA let-7c)
- Mirlet7c-2 (microRNA let-7a-3)

Genes annotated directly: involved in, ISO (12):
- Mir126a (microRNA 126a)
- Mir139 (microRNA 139)
- Mir153 (microRNA 153)
- Mir193a (microRNA 193a)
- Mir202 (microRNA 202)
- Mir22 (microRNA 22)
- Mir293 (microRNA 293)
- Mir301b (microRNA 301b)
- Mir365b (microRNA 365b)
- Mir411 (microRNA 411)
- Mir92b (microRNA 92b)
- Mirlet7f-1 (microRNA let7f-1)

Further genes annotated to more specific terms (16):
Ago1, Ago2, Ago3, Ago4, Cnot6, Cnot7, Cnot8, Ddx6, Eif4e2, Eif4enif1, Eif4g1, Mir211, Rbm4, Trim71, Xpo5, Zfp36
